Factor: KLF1 (KLF transcription factor 1)
Organism: Homo sapiens
Source: GTRD 20.06 (part 3 of 5)
Method: at least one ChIP-seq meta-cluster of the factor in the promoter, -1000 to +100 bp from the transcription start site

Bound genes, continued:
ENSG00000279781, ENSG00000279791, ENSG00000279799, ENSG00000279814, ENSG00000279815, ENSG00000279827, ENSG00000279859, ENSG00000279865, ENSG00000279886, ENSG00000279901, ENSG00000279910, ENSG00000279929, ENSG00000280002, ENSG00000280023, ENSG00000280032, ENSG00000280040, ENSG00000280042, ENSG00000280050, ENSG00000280122, ENSG00000280132, ENSG00000280161, ENSG00000280186, ENSG00000280187, ENSG00000280188, ENSG00000280194,
ENSG00000280212, ENSG00000280233, ENSG00000280247, ENSG00000280265, ENSG00000280277, ENSG00000280303, ENSG00000280311, ENSG00000280331, ENSG00000280351, ENSG00000280426, ENSG00000280440, ENSG00000280530, ENSG00000280571, ENSG00000280607, ENSG00000280671, ENSG00000280717, ENSG00000280778, ENSG00000280893, ENSG00000280987, ENSG00000281010, ENSG00000281079, ENSG00000281126, ENSG00000281311, ENSG00000281348, ENSG00000281501,
ENSG00000281656, ENSG00000281676, ENSG00000281808, ENSG00000281938, ENSG00000282278, ENSG00000282381, ENSG00000282527, ENSG00000282682, ENSG00000282827, ENSG00000282836, ENSG00000282907, ENSG00000282988, ENSG00000282996, ENSG00000283138, ENSG00000283142, ENSG00000283143, ENSG00000283189, ENSG00000283201, ENSG00000283208, ENSG00000283224, ENSG00000283233, ENSG00000283251, ENSG00000283269, ENSG00000283299, ENSG00000283403,
ENSG00000283430, ENSG00000283515, ENSG00000283563, ENSG00000283590, ENSG00000283619, ENSG00000283620, ENSG00000283625, ENTPD1-AS1, ENTPD2, ENTPD3-AS1, ENTPD4, ENTPD5, ENTPD6, ENTPD8, ENTR1, ENTREP3, ENY2, EOGT, EOLA1, EOLA1-DT, EOLA2, EOLA2-DT, EP300, EP400, EP400P1,
EPAS1, EPB41, EPB41L1, EPB41L2, EPB41L3, EPB41L4A, EPB41L4A-DT, EPB41L4B, EPB41L5, EPB42, EPC1, EPC1-AS1, EPC2, EPCAM, EPCIP-AS1, EPDR1, EPG5, EPHA10, EPHA2, EPHA3, EPHA7, EPHB1, EPHB3, EPHB4, EPHB6,
EPHX1, EPHX2, EPIST, EPM2A, EPM2A-DT, EPM2AIP1, EPN1, EPN2, EPN3, EPOR, EPPK1, EPRS1, EPS15, EPS15-AS1, EPS15L1, EPS8, EPS8L1, EPS8L2, ERAL1, ERBB2, ERBB3, ERBB4, ERBIN, ERC1, ERCC1,
ERCC5, ERCC6L, ERCC6L2, ERCC6L2-AS1, EREG, ERF, ERGIC1, ERGIC3, ERI1, ERI2, ERICH1, ERLEC1, ERLIN1, ERLIN2, ERMAP, ERMARD, ERMP1, ERN1, ERO1A, ERP29, ERP44, ERVE-5, ERVK3-1, ESAM, ESAM-AS1,
ESCO1, ESCO2, ESD, ESF1, ESPL1, ESPN, ESRP2, ESRRA, ESS2, ESYT1, ESYT2, ETF1, ETFA, ETFB, ETFBKMT, ETFDH, ETFRF1, ETHE1, ETNK1, ETNK1-DT, ETNK2, ETS1, ETS2, ETV2, ETV3,
ETV4, EVA1B, EVA1C, EVA1CP5, EVC, EVI5, EVI5L, EVL, EVPL, EVPLL, EWSAT1, EWSR1, EXD1, EXD2, EXD3, EXO1, EXO5, EXOC1, EXOC2, EXOC3L1, EXOC3L2, EXOC3L4, EXOC4, EXOC5, EXOC6,
EXOC6B, EXOC7, EXOG, EXOSC10, EXOSC2, EXOSC3, EXOSC4, EXOSC5, EXOSC6, EXOSC7, EXOSC8, EXPH5, EXT1, EXT2, EXTL2, EXTL3-AS1, EYA3, EZH1, EZH2, EZR, F12, F2R, F2RL3, F3, F5,
F8, FA2H, FAABTP, FAAH, FAAP100, FAAP20, FAAP24, FABP3, FABP5P3, FADD, FADS1, FADS2, FADS3, FAF1, FAF2, FAH, FAHD1, FAHD2A, FAHD2B, FAIM, FALEC, FAM107B, FAM110A, FAM111A, FAM111A-DT,
FAM111B, FAM114A2, FAM117A, FAM117B, FAM120AOS, FAM120B, FAM120C, FAM124A, FAM131A, FAM131B, FAM131B-AS2, FAM135A, FAM149B1, FAM156A, FAM161B, FAM162A, FAM167A, FAM168A, FAM168B, FAM169BP, FAM171A1, FAM171A2, FAM174A, FAM174A-DT, FAM174B,
FAM174C, FAM178B, FAM181B, FAM184A, FAM185A, FAM187A, FAM193A, FAM193B, FAM199X, FAM20B, FAM20C, FAM216A, FAM217B, FAM218A, FAM219A, FAM219B, FAM21EP, FAM220A, FAM221A, FAM222A, FAM222B, FAM227A, FAM227B, FAM228B, FAM234A,
FAM234B, FAM241A, FAM241B, FAM25A, FAM3C, FAM41C, FAM47E, FAM50A, FAM50B, FAM66C, FAM76A, FAM76B, FAM78B, FAM81A, FAM81B, FAM86B1, FAM86DP, FAM86EP, FAM86FP, FAM86GP, FAM86HP, FAM86KP, FAM86MP, FAM89A, FAM8A1,
FAM91A1, FANCA, FANCB, FANCD2, FANCE, FANCG, FANCI, FANCM, FANK1, FAR1, FAR2, FAR2-AS1, FARP2, FARS2, FARSA, FARSB, FAS, FASN, FASTK, FASTKD1, FASTKD3, FASTKD4, FAT1, FAU, FAXC,
FAXDC2, FBF1, FBH1, FBL, FBLIM1, FBLN1, FBLN5, FBN2, FBN3, FBRS, FBRSL1, FBXL12, FBXL13, FBXL14, FBXL16, FBXL17, FBXL18, FBXL19, FBXL19-AS1, FBXL2, FBXL20, FBXL5, FBXL6, FBXL8, FBXL9P,
FBXO10, FBXO11, FBXO15, FBXO16, FBXO17, FBXO2, FBXO21, FBXO22, FBXO24, FBXO25, FBXO27, FBXO28, FBXO3, FBXO30, FBXO31, FBXO33, FBXO34, FBXO34-AS1, FBXO36, FBXO38, FBXO4, FBXO42, FBXO43, FBXO44, FBXO45,
FBXO48, FBXO5, FBXO7, FBXO9, FBXW11, FBXW2, FBXW4, FBXW5, FBXW7, FBXW8, FBXW9, FCER1G, FCGR2A, FCGRT, FCHO1, FCHO2, FCHSD2, FCRLB, FDFT1, FDPS, FDX1, FDX2, FDXACB1, FECH, FEM1A,
FEM1B, FEN1, FENDRR, FERMT3, FERRY3, FEV, FEZF1-AS1, FGD3, FGD4, FGD5-AS1, FGD6, FGF1, FGF13, FGF14, FGF17, FGF18, FGF19, FGF2, FGF22, FGF9, FGFBP2, FGFR1, FGFR1OP2, FGFR3, FGFR4,
FGFRL1, FGGY, FGR, FHAD1, FHIP1A, FHIP1A-DT, FHIP1B, FHIP2A, FHIP2B, FHIT, FHL1P1, FHL2, FHL3, FHOD1, FIBP, FIGNL1, FIP1L1, FIRRE, FIS1, FITM2, FIZ1, FJX1, FKBP10, FKBP15, FKBP1A,
FKBP1B, FKBP2, FKBP3, FKBP4, FKBP7, FKBP8, FKBP9, FKBPL, FKTN, FKTN-AS1, FLCN, FLG-AS1, FLI1, FLII, FLJ13224, FLJ20712, FLJ30679, FLJ33534, FLJ38576, FLJ40194, FLNA, FLOT1, FLOT2, FLT1, FLT3LG,
FLVCR2-AS1, FLYWCH1, FLYWCH2, FMC1, FMC1-LUC7L2, FMN1, FMNL1, FMNL3, FMO4, FMO5, FMR1, FN3KRP, FNBP1, FNBP1L, FNDC1-AS1, FNDC11, FNDC3B, FNDC4, FNIP1, FNTA, FNTB, FO704657.1, FOCAD-AS1, FOLR1, FOLR3,
FOS, FOSB, FOSL1, FOSL2, FOXA1, FOXA2, FOXA3, FOXD3, FOXD3-AS1, FOXF1, FOXI1, FOXI3, FOXJ1, FOXJ3, FOXK1, FOXK2, FOXL1, FOXM1, FOXN2, FOXN3, FOXN3-AS1, FOXO1, FOXO3, FOXP1, FOXP2,
FOXRED1, FOXRED2, FPGS, FPGT, FPGT-TNNI3K, FRA10AC1, FRAS1, FRAT1, FRAT2, FRG1, FRG1-DT, FRMD1, FRMD3, FRMD3-AS1, FRMD4A, FRMD4B, FRMD5, FRMD6, FRMD6-AS1, FRMD8, FRMPD1, FRRS1, FRS2, FRS3, FRYL,
FSAF1, FSCN1, FSD1, FSD1L, FSIP1, FSIP2, FSTL1, FSTL3, FTH1, FTL, FTO, FTSJ1, FTSJ3, FUBP1, FUBP3, FUCA1, FUCA2, FUNDC2, FUOM, FURIN, FUS, FUT4, FUT8, FUZ, FXR1,
FXR2, FXYD3, FXYD4, FXYD5, FXYD6, FXYD6-FXYD2, FXYD7, FYCO1, FYN, FYRD1, FYTTD1, FZD1, FZD2, FZD5, FZD8, FZD9, FZR1, G0S2, G2E3, G3BP1, G3BP2, G6PC3, G6PD, GAB1, GAB2,
GABARAP, GABARAPL1, GABARAPL2, GABBR1, GABBR2, GABPA, GABPB1, GABPB2, GABRB3, GAD1, GADD45A, GADD45B, GADD45G, GADD45GIP1, GAK, GAL, GAL3ST4, GALE, GALK1, GALK2, GALM, GALNS, GALNT10, GALNT11, GALNT12,
GALNT14, GALNT16, GALNT18-AS1, GALNT4, GALNT6, GALNT7-DT, GALNT8, GALNT9, GALNTL6, GALR1, GALT, GAN, GANC, GAPDH, GAR1, GAR1-DT, GAREM2, GARIN3, GARIN5A, GARNL3, GARRE1, GARS1, GART, GAS2, GAS2L1,
GAS5, GAS6-DT, GAS7, GAST, GATA1, GATA4, GATA6, GATA6-AS1, GATAD2A, GATAD2B, GATB, GATC, GATD1, GATD1-DT, GATM, GBA1, GBA1LP, GBA2, GBE1, GBF1, GBX1, GBX2, GCA, GCAT, GCC1,
GCC2, GCDH, GCFC2, GCHFR, GCK, GCLC, GCLM, GCN1, GCNT1, GCNT2, GCOM1, GCSAML, GCSH, GDAP1, GDE1, GDF15, GDF5, GDF9, GDI1, GDI2, GDPD5, GDPGP1, GEMIN2, GEMIN4, GEMIN5,
GEMIN6, GEMIN7, GEMIN8, GEN1, GET1, GET3, GET4, GFER, GFI1, GFI1B, GFM1, GFM2, GFOD1, GFOD3P, GFPT1, GFPT2, GFRA2, GFUS, GFY, GGA1, GGA2, GGA3, GGACT, GGCT, GGCX,
GGH, GGN, GGNBP2, GGPS1, GGT1, GGT6, GGT7, GGTA1, GHDC, GHITM, GHR, GID4, GID8, GIGYF2, GIHCG, GIMAP6, GIN1, GINS1, GINS2, GINS3, GINS4, GIPC1, GIPC2, GIPR, GIT1,
GJA3, GJC1, GJC2, GK, GKAP1, GLA, GLB1, GLB1L, GLB1L3, GLCCI1, GLCE, GLDC, GLE1, GLG1, GLI1, GLI3, GLI4, GLIPR1L2, GLIPR2, GLMN, GLMP, GLO1, GLOD4, GLRX3, GLRX5,
GLS, GLT8D1, GLT8D2, GLUD1, GLUD1P2, GLUD1P3, GLUL, GLYATL1, GLYCTK, GM2A, GMCL1, GMDS, GMDS-DT, GMEB1, GMEB2, GMFB, GMFG, GMNC, GMNN, GMPPA, GMPPB, GMPR, GMPR2, GNA11, GNA12,
GNA13, GNA14-AS1, GNA15, GNA15-DT, GNAI2, GNAI3, GNAL, GNAO1, GNAO1-DT, GNAQ, GNAS, GNAZ, GNB1, GNB1-DT, GNB1L, GNB2, GNB4, GNB5, GNE, GNG10, GNG12-AS1, GNG2, GNG4, GNG5, GNL1,
GNL3, GNL3L, GNMT, GNPAT, GNPDA1, GNPNAT1, GNPTAB, GNPTG, GNRHR2, GNS, GOLGA1, GOLGA2, GOLGA3, GOLGA4-AS1, GOLGA5, GOLGA7, GOLGA8B, GOLGB1, GOLIM4, GOLM1, GOLM2, GOLPH3, GOLT1B, GON4L, GON7,
GOPC, GORASP1, GORASP2, GOSR1, GOSR2, GOT2, GPAA1, GPAM, GPANK1, GPAT4, GPATCH2, GPATCH2L, GPATCH4, GPATCH8, GPBP1, GPBP1L1, GPC1, GPC4, GPC5, GPCPD1, GPD1, GPD1L, GPD2, GPER1, GPHA2,
GPHN, GPHRA, GPHRB, GPI, GPKOW, GPM6B, GPN1, GPN2, GPN3, GPNMB, GPR107, GPR108, GPR12, GPR137, GPR137C, GPR146, GPR153, GPR155, GPR156, GPR157, GPR158, GPR158-AS1, GPR161, GPR17, GPR173,
GPR176, GPR176-DT, GPR180, GPR199P, GPR21, GPR3, GPR35, GPR37, GPR39, GPR63, GPR78, GPRASP3, GPRC5A, GPRC5C, GPS1, GPS2, GPSM1, GPSM2, GPSM3, GPT, GPT2, GPX1, GPX2, GPX4, GRAMD1A,
GRAMD4, GRAP2, GRB10, GRB2, GRB7, GREB1L, GREP1, GRHL3, GRHPR, GRID1, GRID2IP, GRIFIN, GRIN1, GRIN2C, GRIN3B, GRK1, GRK3, GRK3-AS1, GRK4, GRK5, GRK6, GRM2, GRM4, GRN, GRPEL1,
GRPEL2, GRSF1, GRWD1, GS1-24F4.2, GSAP, GSDMA, GSDMD, GSDME, GSE1, GSEC, GSK3A, GSK3B-DT, GSN, GSPT1, GSPT2, GSR, GSS, GSTA4, GSTCD, GSTK1, GSTM1, GSTM2, GSTM3, GSTO1, GSTO2,
GSTP1, GSTZ1, GSX1, GTF2A1, GTF2A1-AS1, GTF2A2, GTF2E1, GTF2E2, GTF2F1, GTF2F2, GTF2H1, GTF2H2C, GTF2H3, GTF2H4, GTF2IP12, GTF2IRD1P1, GTF3A, GTF3C3, GTF3C4, GTF3C5, GTF3C6, GTPBP1, GTPBP2, GTPBP3, GTPBP4,
GTPBP6, GTPBP8, GTSE1, GTSE1-DT, GUCD1, GUCY1B1, GUCY2D, GUK1, GULP1, GUSB, GUSBP11, GUSBP2, GUSBP5, GVQW3, GXYLT1, GYG1, GYPA, GYPB, GYPC, GYPE, GYS1, GZF1, H1-10, H1-4, H1-9P,
H2AC15, H2AC20, H2AC25, H2AC7, H2AC8, H2AX, H2AZ1, H2AZ2, H2AZ2-DT, H2BC15, H2BC21, H2BC26, H2BC5, H2BC6, H2BC8, H3-3A, H3-3B, H3C1, H3C13, H3P3, H4C1, H4C11, H4C12, H4C13, H4C16,
H4C2, H4C3, H4C4, H4C5, H4C6, H4C8, H4C9, H6PD, HABP4, HACD1, HACD2, HACD3, HACD4, HACE1, HACL1, HACL2, HADHA, HADHB, HAGH, HAGHL, HAGLR, HAPLN1, HAPSTR1, HARBI1, HARS1,
HARS2, HAS2-AS1, HAS3, HAT1, HAUS1, HAUS2, HAUS3, HAUS4, HAUS5, HAUS5-DT, HAUS7, HAUS8, HAX1, HBA1, HBB, HBD, HBM, HBP1, HBS1L, HBZ, HCFC1, HCFC1R1, HCFC2, HCG15, HCG18,
HCG25, HCG27, HCG9, HCN2, HCN3, HCP5, HCST, HDAC1, HDAC10, HDAC11, HDAC11-AS1, HDAC2, HDAC3, HDAC4, HDAC4-AS1, HDAC5, HDAC6, HDAC7, HDAC8, HDDC2, HDGF, HDGFL2, HDGFL3, HDHD2, HDHD3,
HDHD5, HDHD5-AS1, HDIP1, HDLBP, HEATR4, HEATR5A, HEATR5A-DT, HEBP1, HEBP2, HECA, HECTD1, HECTD3, HECTD4, HECW1, HECW2, HEG1, HEIH, HELB, HELQ, HELZ2, HEMGN, HEMK1, HEMK2, HEPACAM2, HERC1,
HERC3, HERC4, HERC5, HERC6, HERPUD1, HERPUD2, HERPUD2-AS1, HES2, HES4, HES6, HEXA, HEXA-AS1, HEXB, HEXD, HEXIM1, HEXIM2, HEY1, HEY2, HEY2-AS1, HGFAC, HGS, HGSNAT, HHATL, HHATL-AS1, HHIP,
HHIPL2, HIBADH, HIBCH, HIC1, HID1, HIF1A, HIF1A-AS3, HIF1AN, HIGD1A, HIGD2A, HIKESHI, HILPDA, HILPDA-AS1, HINT2, HINT3, HIP1, HIP1R, HIPK1, HIPK1-AS1, HIPK2, HIPK3, HIRA, HIRIP3, HIST1H3B, HIVEP1,
HIVEP2, HJURP, HK1, HK2, HK2-DT, HLA-C, HLA-DMA, HLA-DPB1, HLA-DQA1, HLCS, HLCS-AS1, HLF, HLTF, HLTF-AS1, HLX, HM13, HM13-AS1, HMBOX1, HMBS, HMCES, HMG20A, HMG20B, HMGA1, HMGB1, HMGB2,
HMGB3, HMGB3P22, HMGCL, HMGCLL1, HMGCR, HMGN1, HMGN2, HMGN3-AS1, HMGN4, HMGXB3, HMGXB4, HMMR, HMOX1, HMOX2, HMSD, HMX3, HNRNPA0, HNRNPA2B1, HNRNPA3, HNRNPC, HNRNPD, HNRNPDL, HNRNPF, HNRNPH1, HNRNPH2,
HNRNPH3, HNRNPK, HNRNPL, HNRNPLL, HNRNPM, HNRNPR, HNRNPU, HNRNPUL1, HOMER1, HOMER2, HOMEZ, HOOK1, HOOK2, HOOK3, HOTAIR, HOXA13, HOXA4, HOXB13, HOXB3, HOXB9, HOXC-AS1, HOXC11, HOXC13, HOXC4, HOXC5,
HOXD1, HOXD10, HOXD11, HOXD8, HP1BP3, HPCA, HPCAL1, HPCAL4, HPF1, HPN, HPN-AS1, HPS1, HPS3, HPS4, HPS5, HPSE, HR, HRAS, HRCT1, HRH2, HRK, HROB, HS1BP3, HS3ST3A1, HS3ST3B1,
HS3ST5, HS6ST1, HSBP1, HSBP1L1, HSCB, HSD11B1-AS1, HSD11B1L, HSD11B2, HSD17B1-AS1, HSD17B10, HSD17B12, HSD17B14, HSD17B6, HSD17B7, HSD3B7, HSDL1, HSDL2, HSF1, HSF2, HSF2BP, HSF4, HSP90AA1, HSP90AB1, HSPA13, HSPA14,
HSPA1B, HSPA2, HSPA2-AS1, HSPA6, HSPA8, HSPA9, HSPB1, HSPB6, HSPBAP1, HSPBP1, HSPD1, HSPE1, HSPE1-MOB4, HSPH1, HTATIP2, HTATSF1, HTD2, HTR3A, HTR5A, HTR6, HTR7P1, HTRA2, HTRA3, HTT, HTT-AS,
HUNK, HUS1, HUWE1, HYAL2, HYAL3, HYCC1, HYCC2, HYKK, HYLS1, HYPK, IAH1, IARS1, IARS2, IBA57, IBA57-DT, IBTK, ICA1, ICAM1, ICAM2, ICAM4, ICAM4-AS1, ICAM5, ICE1, ICE2, ICMT,
ICMT-DT, ID2, ID2-AS1, ID3, IDH1, IDH1-AS1, IDH3B, IDH3G, IDI1, IDNK, IDS, IDUA, IER2, IER3, IER5, IER5L, IFFO2, IFI16, IFI27, IFI27L1, IFI30, IFI35, IFI6, IFIT1B, IFITM10,
IFITM2, IFNAR1, IFNGR2, IFNL1, IFNLR1, IFRD1, IFRD2, IFT122, IFT140, IFT172, IFT20, IFT22, IFT25, IFT38, IFT46, IFT52, IFT56, IFT70A, IFT74, IFT74-AS1, IFT88, IFTAP, IGBP1, IGDCC4, IGF1R,
IGF2, IGF2BP1, IGF2BP2, IGF2BP3, IGF2R, IGFBP3, IGFBP6, IGFBP7, IGFL2, IGFL2-AS1, IGFL4, IGFLR1, IGHD, IGHMBP2, IGHV3-30-2, IGHV3-48, IGHV6-1, IGHV7-81, IGKV6D-41, IGLV1-44, IGLV1-47, IGLV1-51, IGLV3-19, IGSF21, IGSF22,
IGSF3, IGSF8, IGSF9, IHH, IK, IKBIP, IKBKB, IKBKB-DT, IKBKG, IKZF4, IKZF5, IL10RB, IL11, IL11RA, IL12A, IL12A-AS1, IL12RB2, IL13, IL13RA1, IL15, IL15RA, IL17D, IL17RA, IL17RB, IL17RC,
IL17REL, IL18R1, IL18RAP, IL1R1, IL1RAP, IL1RN, IL21R, IL23A, IL2RB, IL34, IL40, IL4I1, IL4R, IL5, IL5RA, IL6R, IL6ST, IL6ST-DT, IL7, IL9R, IL9RP4, ILF3, ILF3-DT, ILK, ILKAP,
ILRUN, ILRUN-AS1, IMMT, IMP3, IMP4, IMPA1, IMPA2, IMPACT, IMPDH1, IMPDH2, INA, INAFM1, INCA1, INF2, ING1, ING2, ING2-DT, ING3, ING4, ING5, INKA1, INKA2, INKA2-AS1, INO80, INO80B,
INO80B-WBP1, INO80C, INO80E, INPP5A, INPP5B, INPP5E, INPP5F, INPP5J, INPP5K, INPPL1, INSIG1, INSIG1-DT, INSIG2, INSM1, INSM2, INSR, INTS1, INTS10, INTS11, INTS12, INTS13, INTS14, INTS2, INTS3, INTS4,
INTS5, INTS6L-AS1, INTS9, INVS, IP6K1, IP6K2, IPMK, IPO11, IPO13, IPO4, IPO7, IPO8, IPO9, IPO9-AS1, IPPK, IQANK1, IQCC, IQCE, IQCH, IQCK, IQGAP1, IQGAP2, IQGAP3, IQSEC1, IQUB,
IRAG1-AS1, IRAK1, IRAK1BP1, IRAK3, IRAK4, IREB2, IRF1, IRF2, IRF2-DT, IRF2BP1, IRF2BP2, IRF2BPL, IRF3, IRF5, IRF6, IRF7, IRF9, IRGQ, IRS2, IRS4, IRX3, IRX4, IRX5, ISCA1, ISCA2,
ISCU, ISG15, ISG20, ISG20L2, ISL2, ISLR2, ISOC1, ISOC2, IST1, ISY1, ISY1-RAB43, ISYNA1, ITFG1, ITFG2, ITFG2-AS1, ITGA1, ITGA2, ITGA2B, ITGA3, ITGA4, ITGA5, ITGA6, ITGA7, ITGA9, ITGAE,
ITGAL, ITGAM, ITGAV, ITGAX, ITGB1, ITGB1-DT, ITGB1BP1, ITGB2, ITGB2-AS1, ITGB3BP, ITGB4, ITGB5, ITGB7, ITGB8, ITIH4, ITLN1, ITLN2, ITM2B, ITM2BP1, ITPA, ITPK1, ITPKA, ITPKB, ITPKC, ITPR1,
ITPR1-DT, ITPR3, ITPRID2, ITPRIPL2, ITSN1, ITSN2, IVNS1ABP, IZUMO1, IZUMO4, JADE1, JADE2, JAG1, JAG2, JAGN1, JAK1, JAK2, JAKMIP1-DT, JAKMIP2, JARID2, JARID2-AS1, JCAD, JDP2, JHY, JMJD1C, JMJD1C-AS1,
JMJD4, JMJD6, JMJD7, JMJD7-PLA2G4B, JMJD8, JMY, JOSD1, JOSD2, JPH2, JPH3, JPT1, JPT2, JPX, JRK, JRKL, JSRP1, JUN, JUNB, JUND, JUP, KANK1, KANK2, KANK3, KANSL1, KANSL1-AS1,
KANSL1L, KANSL2, KANSL3, KANTR, KAT2B, KAT5, KAT6A, KAT6B, KAT7, KAT8, KATNA1, KATNAL1, KATNB1, KATNBL1, KAZALD1, KAZN, KBTBD11-OT1, KBTBD2, KBTBD3, KBTBD4, KBTBD6, KBTBD6-DT, KBTBD7, KBTBD8, KCNA3,
KCNA4, KCNA5, KCNA6, KCNA6-AS1, KCNAB2, KCNB1, KCNB2, KCNC1, KCNC3, KCNC4-DT, KCNE1, KCNG3, KCNH1, KCNH2, KCNH3, KCNH4, KCNH5, KCNH6, KCNH8, KCNIP1-AS1, KCNIP2, KCNIP2-AS1, KCNIP3, KCNJ10, KCNJ11,
KCNJ14, KCNJ2, KCNJ2-AS1, KCNJ4, KCNJ5-AS1, KCNJ6, KCNK10, KCNK13, KCNK4, KCNK4-CATSPERZ, KCNK5, KCNK7, KCNMB4, KCNN1, KCNN4, KCNQ1, KCNQ1OT1, KCNQ2, KCNQ4, KCNS2, KCNT1, KCP, KCTD1, KCTD10, KCTD11,
KCTD12, KCTD13, KCTD15, KCTD16, KCTD17, KCTD18, KCTD19, KCTD2, KCTD20, KCTD21, KCTD3, KCTD5, KCTD6, KCTD7, KCTD9, KDELR1, KDELR2, KDELR3, KDM1A, KDM1B, KDM2A, KDM2B, KDM3A, KDM3B, KDM4A,
KDM4B, KDM4C, KDM4D, KDM5A, KDM5B, KDM5C, KDM6A, KDM6B, KDM8, KDSR, KDSR-DT, KEAP1, KEL, KHDC1, KHDC4, KHDRBS1, KHK, KHNYN, KHSRP, KIAA0040, KIAA0232, KIAA0319, KIAA0319L, KIAA0513, KIAA0586,
KIAA0753, KIAA0825, KIAA0930, KIAA1143, KIAA1191, KIAA1217, KIAA1328, KIAA1586, KIAA1671, KIAA1958, KICS2, KIDINS220, KIF12, KIF14, KIF15, KIF16B, KIF17, KIF18A, KIF1A, KIF1B, KIF1C, KIF20A, KIF20B, KIF21A, KIF21B,
KIF22, KIF23, KIF23-AS1, KIF26A, KIF2A, KIF2C, KIF3A, KIF3B, KIF4A, KIF5A, KIF5C, KIF9, KIFAP3, KIFBP, KIFC1, KIFC2, KIFC3, KIRREL1, KIT, KIZ, KL, KLC1, KLC2, KLC3, KLC4,
KLF1, KLF10, KLF11, KLF13, KLF16, KLF2, KLF2-DT, KLF3, KLF4, KLF5, KLF6, KLF8, KLHDC1, KLHDC10, KLHDC2, KLHDC3, KLHDC4, KLHDC8A, KLHDC8B, KLHDC9, KLHL12, KLHL17, KLHL18, KLHL20, KLHL21,
KLHL22, KLHL26, KLHL27, KLHL28, KLHL29, KLHL32, KLHL36, KLHL42, KLHL5, KLHL7, KLHL8, KLK1, KLK10, KLK11, KLK15, KLK2, KLK7, KLK8, KLKP1, KLLN, KLRK1, KMT2A, KMT2B, KMT2C, KMT2D,
KMT2E, KMT5A, KMT5B, KMT5C, KNDC1, KNL1, KNOP1, KNSTRN, KNTC1, KPNA1, KPNA2, KPNA3, KPNA4, KPNB1, KPNB1-DT, KPTN, KRABD2, KRABD4, KRAS, KRCC1, KREMEN1, KREMEN2, KRI1, KRIT1, KRR1,
KRT10, KRT10-AS1, KRT15, KRT17, KRT18, KRT19, KRT7, KRT77, KRT8, KRT80, KRT86, KRTAP13-4, KRTCAP2, KRTCAP3, KRTDAP, KSR1, KTN1, KTN1-AS1, KXD1, KYAT1, KYAT3, L1CAM-AS1, L2HGDH, L3MBTL1, L3MBTL4,
LACC1, LACTB, LACTB2, LACTB2-AS1, LAGE3, LAMA1, LAMA3, LAMA4, LAMA5, LAMB1, LAMB2, LAMB3, LAMC1, LAMC3, LAMP1, LAMP2, LAMTOR1, LAMTOR2, LAMTOR3, LAMTOR4, LAMTOR5, LAMTOR5-AS1, LANCL2, LAP3, LAPTM4A,
LAPTM5, LARGE1, LARGE1-AS1, LARGE2, LARP1, LARP1B, LARP4, LARP4B, LARP4B-DT, LARP7, LARS1, LARS2, LAS1L, LASP1, LAT, LAT2, LATS1, LATS2, LBH, LBR, LBX1-AS1, LCA5L, LCDR, LCIIAR, LCK,
LCMT1-AS1, LCMT2, LCN10, LCN12, LCN15, LCOR, LCORL, LCP1, LDAF1, LDAH, LDB1, LDC1P, LDHA, LDHB, LDHD, LDLR, LDLRAD1, LDLRAD3, LDLRAD4, LDLRAP1, LEF1, LEFTY1, LEKR1, LEMD1-AS1, LEMD2,
LENEP, LENG8, LENG8-AS1, LENG9, LEO1, LEPR, LEPROT, LETM1, LETMD1, LFNG, LGALS1, LGALS12, LGALS3, LGALS3BP, LGALS7, LGALS7B, LGALS8, LGI4, LGMN, LHB, LHFPL2, LHFPL5, LHFPL6, LHPP, LHX2,
LHX3, LHX6, LIAS, LIF-AS1, LIF-AS2, LIFR-AS1, LIG1, LIG3, LIG4, LIMA1, LIMCH1, LIMD1, LIMD2, LIME1, LIMK1, LIMK2, LIMS1, LIMS2, LIN28B-AS1, LIN37, LIN52, LIN54, LIN7B, LIN9, LINC-PINT,
LINC00028, LINC00240, LINC00303, LINC00304, LINC00327, LINC00339, LINC00466, LINC00467, LINC00471, LINC00494, LINC00520, LINC00523, LINC00543, LINC00570, LINC00589, LINC00620, LINC00629, LINC00652, LINC00656, LINC00662, LINC00667, LINC00668, LINC00687, LINC00856, LINC00863,
LINC00869, LINC00881, LINC00886, LINC00896, LINC00908, LINC00910, LINC00921, LINC00933, LINC00937, LINC00941, LINC00942, LINC00957, LINC00958, LINC00964, LINC01003, LINC01115, LINC01124, LINC01126, LINC01128, LINC01132, LINC01133, LINC01144, LINC01215, LINC01227, LINC01260,
LINC01270, LINC01271, LINC01275, LINC01276, LINC01285, LINC01287, LINC01315, LINC01332, LINC01336, LINC01342, LINC01347, LINC01353, LINC01366, LINC01399, LINC01409, LINC01410, LINC01411, LINC01431, LINC01433, LINC01465, LINC01504, LINC01523, LINC01535, LINC01547, LINC01558,
LINC01565, LINC01569, LINC01572, LINC01585, LINC01600, LINC01607, LINC01623, LINC01635, LINC01664, LINC01703, LINC01707, LINC01730, LINC01750, LINC01775, LINC01778, LINC01779, LINC01780, LINC01807, LINC01823, LINC01833, LINC01844, LINC01856, LINC01902, LINC01962, LINC01964,
LINC01970, LINC01972, LINC01990, LINC02026, LINC02028, LINC02029, LINC02043, LINC02044, LINC02071, LINC02078, LINC02166, LINC02175, LINC02226, LINC02236, LINC02247, LINC02280, LINC02288, LINC02314, LINC02321, LINC02323, LINC02328, LINC02352, LINC02356, LINC02361, LINC02395,
LINC02404, LINC02453, LINC02454, LINC02458, LINC02470, LINC02482, LINC02506, LINC02525, LINC02532, LINC02541, LINC02569, LINC02577, LINC02593, LINC02609, LINC02615, LINC02643, LINC02709, LINC02722, LINC02731, LINC02733, LINC02749, LINC02762, LINC02772, LINC02774, LINC02777,
LINC02846, LINC02851, LINC02863, LINC02891, LINC02893, LINC02901, LINC02963, LINC02965, LINC02980, LINC02981, LINC02983, LINC02985, LINC02987, LINC03011, LINC03014, LINC03015, LINC03016, LINC03036, LINC03040, LINC03057, LINC03065, LINC03100, LINC03140, LINC03143, LINC03146,
LINC03152, LINGO1, LINGO1-AS2, LINGO1-AS3, LINS1, LIPA, LIPE, LIPT1, LIPT2, LIPT2-AS1, LITAF, LITATS1, LIX1L, LIX1L-AS1, LLGL2, LMAN1, LMAN1L, LMAN2, LMAN2L, LMBR1, LMBR1L, LMBRD1, LMBRD2, LMCD1, LMF1,
LMF2, LMLN, LMNA, LMNB1, LMNB1-DT, LMNB2, LMNTD1, LMNTD2, LMO4, LMTK1, LMTK2, LMTK3, LMX1B-DT, LNC-LBCS, LNCATV, LNCMB1, LNCOC1, LNP1, LNPEP, LNPK, LNX2, LOC100129344, LOC100130357, LOC100130612, LOC100131041,
LOC100287148, LOC100287290, LOC100288637, LOC100418723, LOC100419318, LOC100419928, LOC100420066, LOC100421259, LOC100422399, LOC100505942, LOC100506235, LOC100507053, LOC100507250, LOC100652758, LOC100996437, LOC100996660, LOC101926907, LOC101927143, LOC101927344, LOC101927413, LOC101927495, LOC101927557, LOC101927572, LOC101927687, LOC101927702,
LOC101927793, LOC101927993, LOC101928053, LOC101928450, LOC101928596, LOC101928782, LOC101928796, LOC101928965, LOC101929073, LOC101929270, LOC101929408, LOC101929536, LOC101929566, LOC101929609, LOC102723305, LOC102723324, LOC102723701, LOC102724087, LOC102724446, LOC105369167, LOC105369728, LOC105369911, LOC105370024, LOC105370103, LOC105370489,
LOC105370777, LOC105370921, LOC105371083, LOC105371773, LOC105371899, LOC105372165, LOC105372253, LOC105372295, LOC105372430, LOC105372435, LOC105372480, LOC105372738, LOC105373346, LOC105373496, LOC105373876, LOC105374971, LOC105376034, LOC105376892, LOC105378482, LOC105379327, LOC107984643, LOC107984948, LOC107985532, LOC107986237, LOC107986277,
LOC112268173, LOC112268270, LOC122526780, LOC124900193, LOC124900217, LOC124900246, LOC124900270, LOC124900275, LOC124900339, LOC124900372, LOC124900375, LOC124900414, LOC124900430, LOC124900558, LOC124900637, LOC124900916, LOC124901355, LOC124901405, LOC124902108, LOC124902178, LOC124902280, LOC124902453, LOC124902629, LOC124902769, LOC124902860,
LOC124902923, LOC124903031, LOC124903416, LOC124903629, LOC124903667, LOC124903670, LOC124903750, LOC124903931, LOC124904039, LOC124904048, LOC124904154, LOC124904522, LOC124904535, LOC124904544, LOC124904695, LOC124904795, LOC124904890, LOC124904917, LOC124904963, LOC124905119, LOC124906209, LOC124906712, LOC124907725, LOC124909376, LOC127814295,
LOC283038, LOC284788, LOC388282, LOC400622, LOC401442, LOC646548, LOC730098, LOC93429, LOH12CR2, LONP1, LONP2, LONRF3, LOX, LOXL1-AS1, LOXL2, LOXL3, LPAR2, LPAR3, LPAR5, LPCAT3, LPCAT4, LPGAT1, LPGAT1-AS1, LPIN1, LPIN2,
LPIN3, LPP-AS2, LPXN, LRATD2, LRBA, LRBA-AS1, LRCH1, LRCH3, LRCH4, LRFN3, LRFN4, LRIF1, LRIG1, LRIG2, LRIG2-DT, LRMDA, LRP1, LRP10, LRP11-AS1, LRP2, LRP2BP, LRP3, LRP5L, LRP6, LRPPRC,
LRR1, LRRC1, LRRC10B, LRRC14, LRRC23, LRRC26, LRRC27, LRRC3, LRRC3-DT, LRRC36, LRRC37A11P, LRRC37A3, LRRC37A5P, LRRC37A6P, LRRC37B, LRRC38, LRRC4, LRRC40, LRRC41, LRRC42, LRRC45, LRRC46, LRRC47, LRRC49, LRRC4B,
LRRC56, LRRC57, LRRC58, LRRC59, LRRC63, LRRC71, LRRC73, LRRC74A, LRRC74B, LRRC8A, LRRC8B, LRRC8C, LRRC8C-DT, LRRC8D, LRRC8E, LRRCC1, LRRD1, LRRFIP1, LRRFIP2, LRRIQ3, LRRK2, LRRN2, LRRTM4, LRSAM1, LRWD1,
LSG1, LSM10, LSM11, LSM14A, LSM14B, LSM3, LSM4, LSM5, LSM7, LSP1, LSR, LSS, LTA4H, LTB4R, LTBP2, LTBP3, LTBP4, LTBR, LTC4S, LTK, LTN1, LTO1, LTV1, LUC7L, LUC7L2,
LUC7L3, LUCAT1, LURAP1, LUZP1, LXN, LY6G6D, LY6S-AS1, LYAR, LYL1, LYN, LYNX1, LYPD1, LYPD3, LYPD5, LYPD6B, LYPLA1, LYPLA2, LYPLAL1, LYPLAL1-DT, LYRM4, LYRM7, LYRM9, LYSET, LYSMD1, LYSMD2,
LYSMD3, LYSMD4, LZIC, LZTR1, LZTS2, LZTS3, M1AP, MACF1, MACIR, MACO1, MACROD1, MACROD2, MACROH2A1, MAD1L1, MAD2L1BP, MAD2L2, MADCAM1, MADD, MAEA, MAF1, MAFA, MAFB, MAFF, MAFG, MAFK,
MAGED1, MAGED2, MAGEF1, MAGI2, MAGI2-AS3, MAGI3, MAGIX, MAGOH, MAGOH-DT, MAGOHB, MAHAC, MAIP1, MAK16, MALAT1, MALT1, MAML1, MAML2, MAML3, MAMSTR, MAN1A1, MAN1A2, MAN1B1, MAN1B1-DT, MAN1C1, MAN2A1,
MAN2A2, MAN2B1, MAN2B2, MAN2C1, MANBA, MANBAL, MANEAL, MANF, MANSC1, MAOA, MAOB, MAP1A, MAP1B, MAP1LC3A, MAP1LC3B, MAP1LC3B2, MAP1S, MAP2K1, MAP2K2, MAP2K3, MAP2K4, MAP2K5, MAP2K5-DT, MAP2K7, MAP3K1,
MAP3K10, MAP3K11, MAP3K12, MAP3K13, MAP3K14, MAP3K2, MAP3K2-DT, MAP3K20, MAP3K21, MAP3K3, MAP3K5, MAP3K6, MAP3K7, MAP3K7CL, MAP3K8, MAP4, MAP4K1, MAP4K1-AS1, MAP4K2, MAP4K4, MAP4K5, MAP6, MAP7-AS1, MAP7D1, MAPDA,
MAPK1, MAPK10, MAPK11, MAPK12, MAPK14, MAPK1IP1L, MAPK3, MAPK4, MAPK6, MAPK6-DT, MAPK7, MAPK8, MAPK8IP1, MAPK8IP2, MAPK8IP3, MAPK9, MAPK9-DT, MAPKAP1, MAPKAPK3, MAPKAPK5, MAPKAPK5-AS1, MAPKBP1, MAPRE2, MAPT-IT1, MARCHF10,
MARCHF10-DT, MARCHF2, MARCHF3, MARCHF4, MARCHF5, MARCHF6, MARCHF6-DT, MARCHF7, MARCHF8, MARCHF9, MARCKS, MARCKSL1, MARF1, MARK1, MARK3, MARK4, MARS1, MARS2, MARVELD1, MARVELD3, MAST1, MAST2, MAST3, MAST4, MASTL,
MAT2A, MAT2B, MATCAP1, MATCAP2, MATK, MATN1, MATN1-AS1, MATN2, MATN3, MATR3, MAVS, MAX, MAZ, MB, MBD1, MBD2, MBD3, MBD3L1, MBD4, MBD5, MBD6, MBL1P, MBLAC2, MBNL1, MBNL1-AS1,
MBOAT1, MBOAT2, MBOAT7, MBP, MBTD1, MBTPS1, MBTPS2, MC1R, MCAM, MCAT, MCC, MCCC1, MCCC2, MCEE, MCF2L, MCF2L2, MCF2L2P1, MCIDAS, MCL1, MCM10, MCM3AP, MCM3AP-AS1, MCM4, MCM5, MCM7,
MCM8, MCM9, MCMBP, MCOLN1, MCOLN2, MCOLN3, MCRIP1, MCRIP2, MCRS1, MCTP1, MCTP2, MCTS2, MCU, MCUB, MCUR1, MDC1, MDFIC, MDGA1, MDH1, MDH2, MDK, MDM2, MDN1, MDP1, ME1,
ME2, MEA1, MEAK7, MECR, MED10, MED11, MED12, MED12L, MED13L, MED14, MED15, MED16, MED17, MED18, MED20, MED21, MED22, MED23, MED24, MED26, MED29, MED30, MED31, MED4, MED6,
MED8, MED9, MEF2A, MEF2D, MEGF6, MEGF8, MEGF9, MEIOC, MEIS1, MEIS2, MELTF, MELTF-AS1, MEMO1, MEMO1P4, MEN1, MEOX1, MEPCE, MERTK, MESD, MEST, MET, METAP1, METAP2, Metazoa_SRP, METRN,
METRNL, METTL1, METTL13, METTL14-DT, METTL15, METTL16, METTL17, METTL21A, METTL22, METTL23, METTL25, METTL25B, METTL26, METTL2A, METTL2B, METTL4, METTL5, METTL6, METTL8, METTL9, MEX3B, MEX3C, MFAP1, MFAP3, MFAP4,
MFF, MFF-DT, MFGE8, MFN1, MFN2, MFNG, MFSD1, MFSD11, MFSD12, MFSD2A, MFSD2B, MFSD6, MFSD8, MGA, MGARP, MGAT1, MGAT2, MGAT3, MGAT4B, MGAT5, MGC16275, MGME1, MGP, MGST1, MGST2,
MGST3, MHENCR, MIA2, MIA2-AS1, MIA3, MIAT, MIATNB, MIB1, MIB2, MICAL1, MICAL2, MICAL3, MICALL1, MICOS13, MICU1, MICU2, MICU3, MID1IP1, MID2, MIDEAS, MIDN, MIEF1, MIEF2, MIEN1, MIER1
